GO term: regulation of membrane potential
Species: Arabidopsis thaliana
Database: Gene Ontology annotations
Description: Any process that modulates the establishment or extent of a membrane potential, the electric potential existing across any membrane arising from charges in the membrane itself and from the charges present in the media on either side of the membrane.
Identifier: GO:0042391
Parent terms: is a regulation of biological quality
Aspect: biological process
Evidence codes: IMP mutant phenotype

Genes annotated directly (1):
- KT2/3 (potassium transport 2/3): acts upstream of or within, IMP PMID:12172027
